TG(22:1(13Z)/18:1(9Z)/20:3n6)
Homo sapiens, Harmonizome dataset HMDB Metabolites of Enzymes

Link: http://www.hmdb.ca/metabolites/HMDB51583
Set type: metabolite
Association: protein-metabolite associations by manual literature curation
Measurement: association by literature curation

Genes (34):
APOA1, APOA4, APOA5, APOB, APOC3, APOE, CD36, CEL, CES1, CETP, CPT1A, CPT1B, CPT2, DGAT1, DGAT2, LIPA, LIPC, LIPE, LIPF, LIPG, LPL, MGLL, MOGAT1, MOGAT2, MOGAT3,
MTTP, P4HB, PLB1, PNLIP, PNLIPRP1, PNLIPRP2, PNPLA3, PNPLA4, SLC27A1
